Organism: Saccharomyces cerevisiae S288C
Source: Alliance of Genome Resources disease annotations
Evidence codes: IEA electronic annotation; IMP mutant phenotype; ISS sequence or structural similarity

Associated genes (18):
- AFG3 (AAA family ATPase AFG3): implicated, ISS based on AFG3L2 (Hsa), SPG7 (Hsa) PMID:14623864
- BAS1 (Bas1p): implicated via orthology, IEA based on SNAPC4 (Hsa)
- DDL1 (putative carboxylic ester hydrolase): implicated via orthology, IEA based on PAPLA1 (Dme)
- HSP60 (chaperone ATPase HSP60): implicated via orthology, IEA based on HSPD1 (Hsa)
- MSF1 (phenylalanine--tRNA ligase): implicated via orthology, IEA based on FARS2 (Hsa), PheRS-m (Dme)
- NTE1 (lysophospholipase): implicated via orthology, IEA based on sws (Dme)
- PRO2 (glutamate-5-semialdehyde dehydrogenase): implicated via orthology, IEA based on ALDH18A1 (Hsa)
- RPT3 (proteasome regulatory particle base subunit RPT3): implicated, ISS based on SPAST (Hsa) PMID:28542158
- RTN1 (Rtn1p): implicated via orthology, IEA based on Rtnl1 (Dme)
- RTN2 (Rtn2p): implicated via orthology, IEA based on Rtnl1 (Dme)
- SAP1 (putative AAA family ATPase SAP1): implicated via orthology, IEA based on SPAST (Hsa), spas (Dme)
- SEY1 (dynamin-like GTPase SEY1): implicated, IMP PMID:19665976; ISS based on ATL1 (Hsa) PMID:19665976
- SOD1 (superoxide dismutase SOD1): implicated via orthology, IEA based on SOD1 (Hsa)
- VPS1 (dynamin-like GTPase VPS1): implicated, IMP PMID:37060997; ISS based on DNM2 (Hsa) PMID:37060997
- YOP1 (Yop1p): implicated via orthology, IEA based on ReepB (Dme)
- YPK9 (putative acid anhydride hydrolase): implicated, IMP PMID:32954262; ISS based on ATP13A2 (Hsa) PMID:32954262
- YTA12 (m-AAA protease subunit YTA12): implicated, ISS based on SPG7 (Hsa) PMID:14623864
- YTA6 (putative AAA family ATPase YTA6): implicated via orthology, IEA based on SPAST (Hsa), spas (Dme), spas-1 (Cel)

Further genes annotated to more specific terms (21):
OLI1, ALF1, MSM1, YBR220C, EPT1, SRP1, NFU1, CPT1, SNC1, YJL070C, MES1, AMD1, STT4, RSO55, SCS7, ECT1, IBA57, CSC1, YBR219C, YUH1, SMY1

Disease: hereditary spastic paraplegia
A paraplegia that is characterized by progressive stiffness and contraction (spasticity) in the lower limbs.
Identifier: DOID:2476
Synonyms: Charcot Marie Tooth Disease with Pyramidal Features, Autosomal Dominant; CMT with Pyramidal Features; familial spastic paraplegia; French settlement disease; Hereditary Motor and Sensory Neuropathy 5; hereditary motor and sensory neuropathy type V
Parent terms: is a motor peripheral neuropathy; is a paraplegia
Child terms with annotated genes: spastic ataxia 1 (1); spastic ataxia 3 (1); early-onset dystonia and/or spastic paraplegia (1); hereditary spastic paraplegia 70 (1); hereditary spastic paraplegia 79A (1); hereditary spastic paraplegia 87 (1); hereditary spastic paraplegia 88 (1); hereditary spastic paraplegia 93 (1); neurodevelopmental disorder with behavioral abnormalities and childhood-onset spastic paraplegia (1); hereditary spastic paraplegia 10 (1); hereditary spastic paraplegia 12 (2); hereditary spastic paraplegia 13 (1); hereditary spastic paraplegia 28 (1); hereditary spastic paraplegia 31 (1); hereditary spastic paraplegia 35 (1); hereditary spastic paraplegia 39 (1); hereditary spastic paraplegia 4 (2); hereditary spastic paraplegia 42 (2); hereditary spastic paraplegia 54 (1); hereditary spastic paraplegia 55 (1); hereditary spastic paraplegia 63 (2); hereditary spastic paraplegia 74 (1); hereditary spastic paraplegia 77 (1); hereditary spastic paraplegia 9A (1); hereditary spastic paraplegia 9B (1); hereditary spastic paraplegia 82 (1); hereditary spastic paraplegia 79B (1); hereditary spastic paraplegia 84 (1); hereditary spastic paraplegia 78 (1); hereditary spastic paraplegia 81 (2)
